Gene-disease associations from all sources, text mining included, DisGeNET
Organism: Homo sapiens

Chemo brain: BDNF
Chemokine (C-C Motif) Ligand 19 Measurement: ACKR2, CYP8B1, PLCL2, KRBOX1
Chemokine (C-C Motif) Ligand 21 Measurement: ACAD11, NPHP3-ACAD11
Chemokine (C-X-C Motif) Ligand 6 Measurement: CXCL6
Chest Wall Sarcoma: TP53
Chest discomfort: IL6, TNF
Chest pain on breathing: PIEZO2
Chest pain on exertion: CAD
Chest pressure: IL6
Chest tightness: COPD
Chest--Diseases: HGF
Chest--Tumors: MET
Chicken Hepatoma: TAT, APOO
Chicken Lymphoma: PARP1, COL11A2, TLR3, TOP1, TOP2A
Chief cell adenocarcinoma: BHLHA15
Chilaiditi Syndrome: DMD
Child Malnutrition: IL6, PON1, SGCG
Child Sexual Abuse: MYRF, CRP, MS4A2, TNF, PHF11
Childhood Acute Basophilic Leukemia: GATA1, CSF3, MYB, IL18R1, EBI3
Childhood Acute Eosinophilic Leukemia: ETV6, ACSL6, ACSL5
Childhood Acute Leukemia in Remission: SCT
Childhood Acute Myeloid Leukemia in Remission: CSF3
Childhood B Acute Lymphoblastic Leukemia with t(9;22)(q34.1;q11.2); BCR-ABL1: ABL1, BCR, JAK2, PAX5
Childhood Benign Occipital Epilepsy: KCNT1
Childhood Botryoid-Type Embryonal Rhabdomyosarcoma: DICER1
Childhood Brain Glioblastoma: ACP1, EGFR, MCL1, CLEC5A
Childhood Brain Meningioma: CASP9
Childhood Brain Stem Glioma: BRAF
Childhood Brain Stem Neoplasm: ACVR1
Childhood Central Nervous System Neoplasm: SMARCB1, DLG3
Childhood Cerebellar Neoplasm: XRCC1
Childhood Colorectal Carcinoma: MRC1
Childhood Diabetes Mellitus: HLA-DQA1
Childhood Fibrillary Astrocytoma: BAX, BCL2, BRAF, KDR, TP53
Childhood Gemistocytic Astrocytoma: GFAP, RRAS, SYCP3
Childhood Grade II Meningioma: JAK1, STAT3, VEGFA
Childhood Grade III Meningioma: PTGS2, RACGAP1, NDRG2
Childhood Kidney Neoplasm: WT1, NF1, TCF21, BCOR
Childhood L2 Acute Lymphoblastic Leukemia: CD6
Childhood Lymphocyte-Rich Classic Hodgkin Lymphoma: FUT4
